# emg: decremental response of compound muscle action potential to repetitive nerve stimulation

Organism: Homo sapiens
Source: Harmonizome dataset HPO Gene-Disease Associations
Set type: phenotype
Association: gene-phenotype associations by mapping disease genes to disease phenotypes
Measurement: association by data aggregation

A compound muscle action potential (CMAP) is a type of electromyography (EMG). CMAP refers to a group of almost simultaneous action potentials from several muscle fibers in the same area evoked by stimulation of the supplying motor nerve and are recorded as one multipeaked summated action potential. This abnormality refers to a greater than normal decrease in the amplitude during the course of the investigation. (Human Phenotype Ontology, HP_0003403)

Genes (7):
CHAT CHRNB1 CHRNE COLQ GFPT1 MUSK RAPSN

Link: http://compbio.charite.de/hpoweb/showterm?id=HP:0003403
